WNK3 (Homo sapiens): relations recorded in curated interaction databases

WNK3 interacts with AP1B1 (IntAct/BioGRID) [PMID 32707033]; AP2A1 (IntAct/BioGRID) [PMID 32707033]; AP2A2 (IntAct/BioGRID) [PMID 32707033]; AP2B1 (IntAct/BioGRID) [PMID 32707033]; AP2M1 (IntAct/BioGRID) [PMID 32707033]; ARHGAP24 (BioGRID) [PMID 36168627]; BAG2 (BioGRID) [PMID 33961781]; BMP2K (IntAct/BioGRID) [PMID 32707033]; CASP3 (IntAct) [PMID 16501604]; CCT7 (IntAct/BioGRID) [PMID 30021884]; CLINT1 (IntAct/BioGRID) [PMID 32707033]; CLTA (BioGRID) [PMID 34079125]; CLTB (IntAct/BioGRID) [PMID 32707033, 34079125]; CLTC (IntAct/BioGRID) [PMID 32707033]; CLTCL1 (IntAct/BioGRID) [PMID 32707033]; CPVL (IntAct/BioGRID) [PMID 32707033]; DDX3X (IntAct) [PMID 22810585]; EPN1 (IntAct/BioGRID) [PMID 32707033]; EPS15 (IntAct/BioGRID) [PMID 32707033]; FHL2 (BioGRID) [PMID 33961781]; GAK (IntAct/BioGRID) [PMID 32707033]; H1-5 (IntAct/BioGRID) [PMID 30021884]; HIP1R (IntAct/BioGRID) [PMID 32707033]; HMGN5 (BioGRID) [PMID 35271311]; HSPA1A (BioGRID) [PMID 33961781].
WNK3 interacts with HSPA1B (BioGRID) [PMID 33961781]; HSPA7 (BioGRID) [PMID 33961781]; IGF2R (IntAct/BioGRID) [PMID 32707033]; KCNK3 (IntAct) [PMID 36012204]; KLHL2 (IntAct/BioGRID) [PMID 23838290, 28514442, 33961781]; KLHL3 (BioGRID) [PMID 23387299, 23838290, 24641320, 35179207]; LBX1 (IntAct/BioGRID) [PMID 32296183]; LMBR1L (BioGRID) [PMID 31073040]; NEDD4L (BioGRID) [PMID 24920754]; OXSR1 (BioGRID) [PMID 35271311]; PIK3C2A (IntAct/BioGRID) [PMID 32707033]; PPM1G (BioGRID) [PMID 35271311]; RALBP1 (IntAct/BioGRID) [PMID 32707033]; REL (IntAct/BioGRID) [PMID 32296183]; REPS1 (IntAct/BioGRID) [PMID 32707033]; S100P (BioGRID) [PMID 33961781]; SEC16A (IntAct/BioGRID) [PMID 32707033]; SPDL1 (BioGRID) [PMID 30258100]; STK39 (IntAct/BioGRID) [PMID 32707033]; STON2 (IntAct/BioGRID) [PMID 32707033]; TGM7 (BioGRID) [PMID 33961781]; TIPARP (BioGRID) [PMID 35439318]; TRIM67 (BioGRID) [PMID 36215168]; TSC22D2 (BioGRID) [PMID 27337956]; TSC22D4 (IntAct/BioGRID) [PMID 26186194, 28514442, 33961781].
WNK3 interacts with VTI1B (IntAct/BioGRID) [PMID 32707033]; WNK1 (IntAct/BioGRID) [PMID 32707033, 35271311]; WNK2 (IntAct/BioGRID) [PMID 32707033]; YWHAH (IntAct/BioGRID) [PMID 36931259]; ZYX (BioGRID) [PMID 34079125].